GO term: positive regulation of antibody-dependent cellular cytotoxicity
Species: Rattus norvegicus
Database: Gene Ontology annotations
Description: Any process that activates or increases the frequency, rate or extent of antibody-dependent cellular cytotoxicity.
Identifier: GO:0001815
Synonyms: positive regulation of antibody dependent cell death; positive regulation of antibody dependent cell killing; positive regulation of antibody-dependent cell death; positive regulation of antibody-dependent cell killing; up regulation of antibody-dependent cellular cytotoxicity; up-regulation of antibody-dependent cellular cytotoxicity
Parent terms: is a positive regulation of type IIa hypersensitivity; is a regulation of antibody-dependent cellular cytotoxicity; is a positive regulation of leukocyte mediated cytotoxicity
Regulates: positively regulates antibody-dependent cellular cytotoxicity
Aspect: biological process
Evidence codes: ISO sequence orthology

Genes annotated directly (1):
- RT1-A2 (RT1 class Ia, locus A2): involved in, ISO
